Organism: Macaca mulatta
Source: Gene Ontology annotations
Aspect: biological process
Evidence codes: IEA electronic annotation

Genes annotated directly (1):
- FCRL3 (Fc receptor like 3): involved in, IEA

Further genes annotated to more specific terms (16):
- ADCY7 (adenylate cyclase 7)
- EGFR (epidermal growth factor receptor)
- GRAMD4 (GRAM domain containing 4)
- LYN (LYN proto-oncogene, Src family tyrosine kinase)
- MSR1 (macrophage scavenger receptor 1)
- PLD3 (phospholipase D family member 3)
- PPT1 (palmitoyl-protein thioesterase 1)
- PTPN22 (protein tyrosine phosphatase non-receptor type 22)
- PTPRS (protein tyrosine phosphatase receptor type S)
- RAB7B (RAB7B, member RAS oncogene family)
- RSAD2 (radical S-adenosyl methionine domain containing 2)
- RTN4 (reticulon 4)
- SLC15A4 (solute carrier family 15 member 4)
- SYK (spleen associated tyrosine kinase)
- TASL (TLR adaptor interacting with endolysosomal SLC15A4)
- TLR9 (toll like receptor 9)

GO term: regulation of toll-like receptor 9 signaling pathway
Any process that modulates the frequency, rate, or extent of toll-like receptor 9 signaling pathway.
Identifier: GO:0034163
Synonyms: regulation of TLR9 signaling pathway; regulation of toll-like receptor 9 signalling pathway
Parent terms: is a regulation of cytoplasmic pattern recognition receptor signaling pathway
Regulates: regulates toll-like receptor 9 signaling pathway
Child terms with annotated genes: negative regulation of toll-like receptor 9 signaling pathway (5); positive regulation of toll-like receptor 9 signaling pathway (11)
